Organism: Homo sapiens
Source: CellMarker 2.0
Tissue: Epithelium
Condition: Early-onset colorectal cancer

Marker genes (2):
- FABP1 (fatty acid binding protein 1): experiment (PMID 32217638)
- KRT20 (keratin 20): experiment (PMID 32217638)

Cell type: Enterocyte, Epithelium, Early-onset colorectal cancer
Cell Ontology: CL:0000584
Papers: Organoid cultures of early-onset colorectal cancers reveal distinct and rare genetic profiles. Gut 2020 (PMID 32217638)
